regulation of mitotic spindle organization (GO:0060236)
Saccharomyces cerevisiae, YeastEnrichr library GO Biological Process 2018

Set type: genes annotated to a Gene Ontology biological process

Genes (9):
- CLB4 (B-type cyclin CLB4)
- KAR3 (Kar3p)
- CLB2 (B-type cyclin CLB2)
- ESP1 (separase)
- IPL1 (aurora kinase)
- CLB5 (B-type cyclin CLB5)
- CIK1 (Cik1p)
- KIP3 (tubulin-dependent ATPase KIP3)
- CLB3 (B-type cyclin CLB3)
